GO term: Golgi cisterna
Species: Xenopus tropicalis
Database: Gene Ontology annotations
Description: Any of the thin, flattened membrane-bounded compartments that form the central portion of the Golgi complex.
Identifier: GO:0031985
Synonyms: Golgi apparatus cisterna
Parent terms: is a Golgi apparatus subcompartment; part of Golgi stack
Child terms with annotated genes: Golgi cis cisterna (5); Golgi trans cisterna (2); Golgi medial cisterna (4); Golgi cisterna membrane (65)
Aspect: cellular component
Evidence codes: IBA biological aspect of ancestor; ISS sequence or structural similarity

Genes annotated directly (1):
- golph3l (golgi phosphoprotein 3-like): located in, ISS | is active in, IBA

Genes annotated directly: is active in, IBA (4):
- golga5 (golgin A5)
- golph3 (golgi phosphoprotein 3 (coat-protein))
- rab30 (RAB30, member RAS oncogene family)
- rab34 (RAB34, member RAS oncogene family)

Further genes annotated to more specific terms (69):
atp2c1, b3galt6, b4galnt3, b4galnt4, b4galt1, b4galt1l, b4galt2, b4galt3, b4galt3l1, b4galt3l2, b4galt4, b4galt5, b4galt6, b4galt7, chpf, chpf2, chsy1, chsy3, csgalnact1, csgalnact2, fut1, fut2, fut3, fut4, fut5,
fut6, fut6.2, fut7, fut8, fut9, galnt1, galnt2, gbf1, golga2, golim4, gosr1, gpr89b, hace1, hid1, inpp5e, LOC100485897, LOC100487812, LOC100497569, LOC100497863, LOC100498016, LOC101734556, LOC101734627, LOC116409534, mob4, necab3,
nsg1, psenen, sar1a, sar1b, scfd1, slc30a5, slc30a7, sort1, st3gal1, st3gal2, st3gal3, st3gal4, st3gal8, st6gal1, st6gal2, tmem87a, tmem87b, uxs1, yipf6
